GO term: negative regulation of macroautophagy
Species: Candida dubliniensis CD36
Database: Gene Ontology annotations
Description: Any process that stops, prevents, or reduces the frequency, rate or extent of macroautophagy.
Identifier: GO:0016242
Synonyms: down regulation of macroautophagy; down-regulation of macroautophagy; downregulation of macroautophagy; negative regulation of starvation-induced autophagy
Parent terms: is a negative regulation of autophagy; is a regulation of macroautophagy
Regulates: negatively regulates macroautophagy
Aspect: biological process
Evidence codes: IEA electronic annotation

Genes annotated directly (1):
- TOR1 (phosphatidylinositol kinase-related protein kinase): acts upstream of or within, IEA
